Gene list: pronephric proximal tubule development
Species: Danio rerio
Database: FishEnrichr library Phenotype GeneRIF Predicted zscore
Set type: genes predicted for the term from their co-expression with genes already linked to it

Genes (58):
- tgfb1a (transforming growth factor, beta 1a)
- lyve1b (lymphatic vessel endothelial hyaluronic receptor 1b)
- sdc4 (syndecan 4)
- notum2 (notum pectinacetylesterase 2)
- abrab (actin binding Rho activating protein b)
- egfra (epidermal growth factor receptor a (erythroblastic leukemia viral (v-erb-b) oncogene homolog, avian))
- hapln1a (hyaluronan and proteoglycan link protein 1a)
- p4ha2 (procollagen-proline, 2-oxoglutarate 4-dioxygenase (proline 4-hydroxylase), alpha polypeptide 2)
- fn1b (fibronectin 1b)
- lyn (LYN proto-oncogene, Src family tyrosine kinase)
- dpt (dermatopontin)
- gdnfa (glial cell derived neurotrophic factor a)
- gnrh2 (gonadotropin releasing hormone 2)
- efemp2a (EGF-like fibulin extracellular matrix protein 2a)
- cebpa (CCAAT enhancer binding protein alpha)
- stat6 (signal transducer and activator of transcription 6, interleukin-4 induced)
- foxc1b (forkhead box C1b)
- tfpi2 (tissue factor pathway inhibitor 2)
- ptges (prostaglandin E synthase)
- tnfrsf1a (tumor necrosis factor receptor superfamily, member 1a)
- aicda (activation induced cytidine deaminase)
- crispld2 (cysteine rich secretory protein LCCL domain containing 2)
- egr1 (early growth response 1)
- usb1 (U6 snRNA biogenesis 1)
- pkd2 (polycystic kidney disease 2)
- cdx1a (caudal type homeobox 1a)
- tcf21 (transcription factor 21)
- fosab (Fos proto-oncogene, AP-1 transcription factor subunit b)
- urp1 (urotensin-related peptide 1)
- spry4 (sprouty homolog 4 (Drosophila))
- nes (nestin)
- tafazzin (tafazzin, phospholipid-lysophospholipid transacylase)
- mmp2 (matrix metallopeptidase 2)
- fosl2 (FOS like 2, AP-1 transcription factor subunit)
- casp8 (caspase 8, apoptosis-related cysteine peptidase)
- mmp14b (matrix metallopeptidase 14b (membrane-inserted))
- twist1a (twist family bHLH transcription factor 1a)
- pdgfrb (platelet-derived growth factor receptor, beta polypeptide)
- p2rx3a (purinergic receptor P2X, ligand-gated ion channel, 3a)
- rxfp1 (relaxin family peptide receptor 1)
- vegfaa (vascular endothelial growth factor Aa)
- timp2a (TIMP metallopeptidase inhibitor 2a)
- klf4 (KLF transcription factor 4)
- hmox1a (heme oxygenase 1a)
- draxina (dorsal inhibitory axon guidance protein a)
- mul2 (mitochondrial E3 ubiquitin protein ligase 2)
- tbx18 (T-box transcription factor 18)
- calcrla (calcitonin receptor like receptor a)
- clcn2b (chloride voltage-gated channel 2b)
- cdx1b (caudal type homeobox 1 b)
- jdp2b (Jun dimerization protein 2b)
- ccl25b (C-C motif chemokine ligand 25b)
- mvp (major vault protein)
- gna12a (G protein subunit alpha 12a)
- rap1b (RAP1B, member of RAS oncogene family)
- ifitm1 (interferon induced transmembrane protein 1)
- cxcl18b (chemokine (C-X-C motif) ligand 18b)
- cyp1c1 (cytochrome P450, family 1, subfamily C, polypeptide 1)
